Disease: autosomal recessive neurodevelopmental disorder with or without hyperkinetic movements and seizures
Species: Drosophila melanogaster
Database: Alliance of Genome Resources disease annotations
Description: An autosomal recessive intellectual developmental disorder characterized by severely delayed psychomotor development, severely impaired intellectual development, and involuntary movements, including stereotypic movements, spasticity, and dystonia that has material basis in homozygous mutation in the GRIN1 gene on chromosome 9q34.
Identifier: DOID:0070739
Synonyms: autosomal recessive neurodevelopmental disorder with or without hyperkinetic movements and seizures; NDHMSR; Neurodevelopmental Disorder with or without Hyperkinetic Movements and Seizures, Autosomal Recessive
Parent terms: is a autosomal recessive intellectual developmental disorder
Evidence codes: IEA electronic annotation

Associated genes (1):
- Nmdar1 (NMDA receptor 1): implicated via orthology, IEA based on GRIN1 (Hsa)
